Organism: Homo sapiens
Source: Harmonizome dataset Sanger Dependency Map Cancer Cell Line Proteomics
Set type: cell line
Association: gene-cell line associations by differential expression of genes across cell lines
Measurement: protein expression by mass spectrometry

Higher abundance (96):
ABI1 AHCYL2 AK3 ALOX5AP ANKRD22 ANXA11 ARL6IP5 AUH BACC1 BLM BLVRA BPGM CAMK1D CASP2 CDC37L1 CLPTM1L CLTB CMPK1 DCTD DENND4C DNM1 ECHDC2 EDEM3 EML4 EOGT
EPS15 ERAP1 ETV6 FAS FASTKD2 FECH FLOT1 FLOT2 FNBP4 GPRIN1 GPX4 HLA-DPA1 HLA-DQB1 HLA-DRB1 IAH1 IFT122 IFT25 IL4I1 ISOC1 JUNB KHNYN KIF2A KSR1 LOC101928236 LRRFIP1
LYSMD2 MAPK3 MIR3910-2 MKLN1 MYO5A NAA30 NDC1 NECAP1 NECAP2 NFKB2 NMT1 NT5DC1 NUDT2 OPTN OSTF1 PDCD10 PDCD1LG2 PIP4K2A PLGRKT PPID PPP2CB PSME1 PTER PYM1 RAB24
RAB8A RABGGTA RAP1A RFX5 RNF113A RUFY1 SMARCA2 SQSTM1 STAM STK24 TARBP2 TBK1 THOC2 TNFRSF8 TOE1 TRAPPC1 UBAC1 UBE2Z USP13 WASF2 XRCC4

Lower abundance (99):
AACS, ABHD11, ADD1, AP1M1, ATP7A, BRD1, C8orf33, CCNT1, CDC123, CRNKL1, CSNK1A1, CWC22, DNAAF5, DNAJB12, DNTT, EARS2, FCGRT, FUCA2, GATB, GCSH, GLG1, GMIP, GPAA1, GPR35, GRPEL1,
GUSB, HDAC7, HMCES, HNRNPA2B1, HNRNPD, ISY1, ITGB6, KDM3B, LAS1L, LRRC7, MARCKSL1, MGME1, MINPP1, MORC2, MRPL12, MRPL13, MRPL17, MRPS16, MRPS18B, MRPS30, MRPS9, MYOF, MYOZ2, NBR1, NDUFA2,
NDUFA7, NDUFS1, NDUFS6, NOL10, NOL9, NUDT1, NUP93, NUP98, PGAM5, PICALM, PIGK, PLOD1, PLXNB2, POLG, PRKDC, PYCR1, RAC1, RAD51AP1, RALY, RALYL, RANBP2, RBM8A, RFC1, RPRD1B, RPRD2,
SDF4, SF3A2, SF3B2, SH2D1A, SIPA1L3, SNRPB2, SPIN4, SRSF9, TACC2, TEX10, TOP1, TPR, TSC22D2, UBE2Q1, UBL3, VPS37B, WDFY1, WDR46, WDR55, WDR75, XRN2, ZMYM2, ZMYND11, ZMYND8

Gene list: HDLM-2
cell line derived from Hodgkin's Lymphoma Metastasis (Cell Model Passports, SIDM01064)
Link: https://cellmodelpassports.sanger.ac.uk/passports/SIDM01064
